# ZSCAN1 (zinc finger and SCAN domain containing 1)

Organism: Homo sapiens
Source: ChEA3 tissue library, hematopoietic
Content: genes co-expressed with the factor in samples of this tissue

Co-expressed genes (300):
RP5-926E3.1, CTB-187L3.1, CDKL4, PTPDC1, UBA52P8, ATP6V1G2, OGFOD1P1, KRTAP5-8, THA1P, HSF5, PRICKLE1, GSTO3P, RP11-195F19.29, RP11-793I11.1, CCDC134, RP5-1142J19.2, TNFAIP1, RP11-301M17.1, ST13P18, AC005014.5, HSD17B6, HERC5, SPTLC1P5, TUBB8P10, SEPTIN14P17,
RP11-347C12.9, ADRA2A, IP6K1, RP11-621H8.2, ACLY, SEC24A, OR7E96P, GNAT2, RP11-549B18.3, RP1-130H16.18, RP3-461F17.1, RP11-706O15.8, RP11-119D9.4, BLM, SEPTIN7P9, LCN1, BUD13, RPS5P7, RPL35AP15, BP-2171C21.6, ACTL7B, RP11-51C14.1, RP11-71B7.1, RP4-593M8.1, OR7E157P,
ENPP7P7, MAOB, RPL7AP56, CD99L2, ABCG5, AC005307.3, HIGD1AP10, RP4-799P18.5, MSLNL, IL12A, OR7A19P, SLC30A6, RP11-690D19.4, EXOC7P1, NCAPD3, ZNF724, ZNF833P, ACOX2, AARS2, SLC35A2, RAVER2, RP11-96C23.11, RP11-557F20.2, GRM5, MED8,
KCTD21, RP11-33E24.3, AC083873.4, ZNF209P, SRR, WSCD2, MCM3, XRCC6P3, TRPC2, MTND1P4, NSMCE3, MAGEE1, PPIAP19, CAPS2, FN3KRP, KBTBD8, AP000580.1, PPP2R1B, MTND1P29, SH2D4A, ATIC, MTND1P3, AC007256.5, TRAIP, OVGP1,
MRE11, BCAT2, CRACD, RP11-591L14.1, FAM220BP, MTFR2, MUC16, OR2AG2, MCTP2, HCRTR2, CSRP1, GPR174, ATXN7L2, IGLV3-4, ELK2AP, AC004870.5, RP11-1281K21.1, MAPKAPK5P1, CHCHD4P4, PDE1A, IGLCOR22-2, RP11-677O4.4, ELK3, RP11-472B18.1, NDUFB5P1,
PCMTD1P1, NUS1P3, TXNRD3, HNRNPABP1, RGPD4, MSANTD4, CNOT7P2, RP11-473O4.1, RP11-446P9.1, ARMCX5, ZNF324B, MTND1P8, SNX18P14, PEX3, OR4F16, OR4F29, NTRK1, BNIP3P29, HMGB1P23, CTB-60B18.22, HINT3, FMO4, ACTR3BP3, RP11-747H12.5, S1PR1,
IGHJ1, KCNK16, RP11-702C7.2, TOX, RSL24D1P5, BCAP31P1, OPN1MW3, RAC1P9, RRM2P3, CTC1, MESP1, NET1, RPS15AP5, SACK1G, MRPS27, NMB, MCCC2, CYP2G2P, CTA-292E10.7, PGLYRP2, IFNL4, CES5AP1, FAM120AOS, SOX18, RP1-317E23.6,
PRPF4, AC017080.1, ASS1P5, RPL31P3, RP11-109G23.1, AGGF1P8, PDRG1, KRT18P51, KCNK18, ARRDC4, RP11-451H23.2, MEMO1P1, LHX8, RP11-404K5.2, PTGFRN, RP1-8B22.2, TCEA1P1, ZNF99, BNIP3P39, MPG, UTP4, MAL, SMUG1, RPL12P23, RP11-707M1.1,
PHOSPHO2, TAGLN2P1, MEIOSIN, HES7, RP11-603B24.2, SLC2A3P4, SERBP1P6, PHB1P6, AC064850.4, AC018865.5, RPS3AP15, ZNF84, EFNB1, ARMC7, NPM1P38, SETD9, SLC30A9, AC073150.6, LAMC3, DSC2, AK6P1, RPL12P34, DUX4L45, PTCD3, SEPTIN14P8,
SIGLEC26P, NMD3, NIF3L1, WDR12, PABPC1P9, OR6M1, PPIAL4E, MEIOB, VPS50, PCMT1, MFAP1, MRPL13, TMA16P2, OR10AD1, RP11-286H14.1, TGDS, RP11-500M8.6, EEF1A1P21, LEPROT, DRAM1, B3GLCT, PAX4, RP4-816N1.8, RPL12P28, RPP14,
RP11-489M13.1, TEX56P, APOM, HYAL3, ARL6IP1P2, CADM3, RP1-313L4.4, RSL24D1P3, RPL23AP25, PDLIM1, C5orf63, CTB-54O9.9, RP11-522B15.6, RP11-54D18.2, CD40LG, BCAT1, NPM1P33, RP11-25H11.1, SNRPGP2, CEACAM18, SMYD5, RSL24D1P6, PMF1, COPS2, NUMB,
HNRNPA1P45, MYOT, PCDHGB4, TPT1P6, OR51A5P, RP11-748H22.1, DEPDC1, IDH3G, ADI1, RPS3AP40, NEFHP1, CTC-534B23.1, RP11-505O17.1, ALOX12P1, AVPI1, OR7E125P, ST13P5, AMN, SUB1P4, TUBA3C, MAGED1, PANK2, HMGB1P44, RP11-79E3.1, DNMT3B
